Set: periventricular nodular heterotopia
Species: Homo sapiens
Database: Harmonizome dataset DISEASES Text-mining Gene-Disease Association Evidence Scores
Description: A congenital nervous system abnormality characterized by non proper migration of neurons during the early development of the fetal brain. (Human Disease Ontology, DOID_0050454)
Set type: disease
Association: gene-disease associations from automated text-mining of biomedical literature
Measurement: association by text-mining

Genes (51):
FLNA, ARFGEF2, PAFAH1B1, EMX2, CFAP47, DCX, ADGRG1, RELN, ERMARD, OR13H1, PHF10, SRPX2, PCYT1B, TUBB2B, KIF5C, IGSF1, KIFBP, TSC2, TUBA1A, RAB3GAP1, CHD1, RAI1, SHOC2, ZFX, GRIN2A,
DYNC1H1, DLG1, SOX3, EN2, PDIA3, YWHAE, FLNB, VLDLR, CALB2, TP73, FKRP, PFN4, GP6, STS, PFN1, PFN2, SOS1, FKTN, SCN1A, ETS1, GRIN2B, CALB1, DLL1, PVALB, PAX6,
PTER
